# Oral Submucous Fibrosis

Organism: Homo sapiens
Source: Harmonizome dataset CTD Gene-Disease Associations
Set type: disease
Association: gene-disease associations by manual literature curation
Measurement: association by literature curation

Genes (15):
TIMP1, COL1A1, LOX, TGFB1, PTGS2, FGF2, MICA, IFNG, MMP1, MMP2, MMP9, CTLA4, TNF, COL1A2, CST3

Link: http://ctdbase.org/detail.go?type=disease&acc=MESH:D009914
